# respiratory electron transport chain

Organism: Candida tropicalis MYA-3404
Source: Gene Ontology annotations
Aspect: biological process
Evidence codes: IEA electronic annotation

A process in which a series of electron carriers operate together to transfer electrons from donors such as NADH and FADH2 to any of several different terminal electron acceptors to generate a transmembrane electrochemical gradient.

Genes annotated directly (2):
- COX9 (cytochrome c oxidase subunit VIIa): acts upstream of or within, IEA
- MCI4 (Mci4p): acts upstream of or within, IEA

Further genes annotated to more specific terms (8):
- QCR7 (ubiquinol--cytochrome-c reductase subunit 7)
- CYC1 (cytochrome c)
- CTRG_05824 (uncharacterized protein)
- ATP3 (F1F0 ATP synthase subunit gamma)
- CTRG_04772 (succinate dehydrogenase membrane anchor subunit)
- QCR9 (ubiquinol--cytochrome-c reductase subunit 9)
- CTRG_03003 (metalloendopeptidase)
- SDH4 (Sdh4p)

Identifier: GO:0022904
Synonyms: electron transfer
Parent terms: is a electron transport chain; part of cellular respiration
Child terms with annotated genes: aerobic electron transport chain (5); ATP synthesis coupled electron transport (8)
